# WAY-333885

Organism: Homo sapiens
Source: Probes & Drugs

Targets (7):
- ESR2 (estrogen receptor 2): biochemical pActivity 4.79
- POLB (DNA polymerase beta): biochemical pActivity 4.05
- FBXO3 (F-box protein 3): biochemical pActivity 4.95
- L3MBTL1 (L3MBTL histone methyl-lysine binding protein 1): biochemical pActivity 4.95
- AMPC: biochemical pActivity 5.0
- HSD17B10 (hydroxysteroid 17-beta dehydrogenase 10): biochemical pActivity 4.6
- KDM4E (lysine demethylase 4E): biochemical pActivity 4.55
